Aquilaria crassna: curated Gene Ontology annotations
Source: UniProt-GOA
Evidence codes: IDA direct assay

farnesyl diphosphate metabolic process (biological process, GO:0045338)
- C3 (Delta-guaiene synthase 2): involved in, IDA PMID:20959422
- C4 (Delta-guaiene synthase 3): involved in, IDA PMID:20959422
- C2 (Delta-guaiene synthase 1): involved in, IDA PMID:20959422

response to jasmonic acid (biological process, GO:0009753)
- C3: involved in, IDA PMID:20959422
- C4: involved in, IDA PMID:20959422
- C2: involved in, IDA PMID:20959422

sesquiterpene biosynthetic process (biological process, GO:0051762)
- C3: involved in, IDA PMID:20959422
- C4: involved in, IDA PMID:20959422
- C2: involved in, IDA PMID:20959422

sesquiterpene synthase activity (molecular function, GO:0010334)
- C3: enables, IDA PMID:20959422
- C4: enables, IDA PMID:20959422
- C2: enables, IDA PMID:20959422
